# abnormal postnatal growth

Organism: Mus musculus
Source: Mouse Genome Informatics, Mammalian Phenotype annotations of single-gene genotypes
Further genes annotated only to more specific terms: 885

anomaly in reaching a developmental stage or stages after birth

Genes whose perturbation gives this phenotype (27):
- stm (stumpy): stm/stm PMID:641946
- Sha (shaven): Sha/Sha
- Thra (thyroid hormone receptor alpha): Thra<tm3Ven>/Thra<+> PMID:12356724; Thra<tm1Ven>/Thra<tm3Ven> PMID:12356724
- Ankrd1 (ankyrin repeat domain 1): Ankrd1<tm1.2Jmda>/Ankrd1<tm1.2Jmda> PMID:25452119
- Csf1 (colony stimulating factor 1 (macrophage)): Csf1<op>/Csf1<op> PMID:21389217
- Ghrhr (growth hormone releasing hormone receptor): Ghrhr<lit>/Ghrhr<lit> PMID:12537301
- Ercc1 (excision repair cross-complementing rodent repair deficiency, complementation group 1): Ercc1<tm1Jhjh>/Ercc1<tm1Jhjh> PMID:17183314
- Ar (androgen receptor): Ar<tm1.1Verh>/Y PMID:14745012
- Ptpn14 (protein tyrosine phosphatase, non-receptor type 14): Ptpn14<Gt(RRR484)Byg>/Ptpn14<Gt(RRR484)Byg> PMID:20826270
- Ncf1 (neutrophil cytosolic factor 1): Ncf1<tm1Shl>/Ncf1<tm1Shl> PMID:18779779
- Nipbl (NIPBL cohesin loading factor): Nipbl<Gt(RRS564)Byg>/Nipbl<+> PMID:19763162
- Lrp4 (low density lipoprotein receptor-related protein 4): Lrp4<tm1Her>/Lrp4<tm1Her> PMID:16207730
- Mnt (max binding protein): Mnt<tm1.1Awb>/Mnt<tm1.1Awb> PMID:15028671
- Apoe (apolipoprotein E): Apoe<tm3(APOE*4)Mae>/Apoe<tm3(APOE*4)Mae> PMID:18725890
- Pitx1 (paired-like homeodomain transcription factor 1): Pitx1<tm1Rsd>/Pitx1<+> PMID:21775501
- Sh3pxd2b (SH3 and PX domains 2B): Sh3pxd2b<nee>/Sh3pxd2b<nee> PMID:19669234
- alp (alopecia, recessive): alp/alp PMID:22896273
- Pck1 (phosphoenolpyruvate carboxykinase 1, cytosolic): Pck1<tm1Rwh>/Pck1<tm1Rwh> PMID:16300682
- Sgk3 (serum/glucocorticoid regulated kinase 3): Sgk3<tm1Dpea>/Sgk3<tm1Dpea> PMID:15240817
- Tbx15 (T-box 15): Tbx15<de>/Tbx15<de> PMID:13654621
- mea (meander tail): mea/mea PMID:608946
- Lep (leptin): Lep<ob>/Lep<ob> PMID:508700
- Kcnma1 (potassium large conductance calcium-activated channel, subfamily M, alpha member 1): Kcnma1<tm1Ruth>/Kcnma1<tm1Ruth> PMID:15194823
- Sgpl1 (sphingosine phosphate lyase 1): Sgpl1<tm1.2Npa>/Sgpl1<tm1.2Npa> PMID:23544080
- Atp7a (ATPase, copper transporting, alpha polypeptide): Atp7a<Mo-ml>/Y PMID:9166584; Atp7a<Mo-ml>/Y PMID:1819648
- Dync1h1 (dynein cytoplasmic 1 heavy chain 1): Dync1h1<Swl>/Dync1h1<+>
- Igf2 (insulin-like growth factor 2): Igf2<tm1Wrk>/Igf2<+> PMID:11017078

Identifier: MP:0001731
Synonyms: abnormal growth after birth
Parent terms: is a abnormal postnatal growth/weight/body size
Child terms with annotated genes: postnatal growth retardation (887); increased growth rate (15)
